Organism: Homo sapiens
Source: Harmonizome dataset Reactome Pathways 2024
Set type: pathway
Association: protein-pathway associations from curated pathways
Measurement: association by literature curation

Genes (48):
DERL2 PSMA4 PSMD8 PSMA3 PSMB2 SEL1L DERL3 PSMD3 PSMA7 PSMD14 PSMB4 ERLIN1 UBC PSMB6 PSMD12 PSMD11 SEM1 ADRM1 PSMC6 PSMD1 PSMA2 PSMD2 UBB PSMD7 RNF185
RPS27A ERLIN2 PSMC4 OS9 RNF5 VCP ERLEC1 PSMC2 PSMB7 PSMC5 PSMB1 UBA52 CFTR PSMA6 PSMD13 PSMC3 PSMA5 PSMB3 PSMC1 PSMD6 DERL1 PSMA1 PSMB5

Set: Defective CFTR causes cystic fibrosis
Link: https://reactome.org/PathwayBrowser/#/R-HSA-5678895
